# negative regulation of arginine catabolic process

Organism: Canis lupus familiaris
Source: Gene Ontology annotations
Aspect: biological process
Evidence codes: IEA electronic annotation

Any process that stops, prevents or reduces the frequency, rate or extent of arginine catabolic process.

Genes annotated directly (1):
- ATP2B4 (ATPase plasma membrane Ca2+ transporting 4): involved in, IEA

Identifier: GO:1900082
Synonyms: down regulation of arginine breakdown; down regulation of arginine catabolic process; down regulation of arginine catabolism; down regulation of arginine degradation; down-regulation of arginine breakdown; down-regulation of arginine catabolic process
Parent terms: is a negative regulation of amine catabolic process; is a negative regulation of amino acid metabolic process; is a negative regulation of small molecule metabolic process; is a regulation of arginine catabolic process
Regulates: negatively regulates L-arginine catabolic process
